IRF8 (interferon regulatory factor 8)
Homo sapiens, ChEA3 tissue library, all tissues

Content: genes co-expressed with the factor in samples of this tissue

Co-expressed genes (300):
PLD4, SCT, IRF7, PLAC8, NAPSB, HLA-DMB, CD74, SYK, IRF5, HLA-DRB1, CNPY3, UNC93B1, HLA-DQB1, LSP1, BLNK, HLA-DPB1, CYBA, CD19, NCKAP1L, WDFY4, HLA-DPA1, PIK3AP1, BLK, HLA-DRA, CIITA,
LAPTM5, MYO1G, CD37, MAP4K1, FGD2, LILRA4, DOCK2, CD22, HLA-DRB3, PAX5, PTPN6, LGALS9, NIBAN3, TFEB, SASH3, CD79A, FCRLA, RFTN1, ADPRH, LY86, LYN, RUBCNL, LCP1, PARVG, IL4R,
PTK2B, CD53, CH507-9B2.1, CARD11, HLA-DMA, CD86, HCLS1, CYTH4, MYO9B, CYTH1, TLR7, TRAF1, IL10RA, CSK, TAP1, LILRB1, BTK, CD40, PLEK, MS4A6A, STAT6, BMF, VAMP8, SPIB, ARHGAP4,
SH3KBP1, HLA-DOA, RAC2, FCER2, XXBAC-BPG246D15.9, MRTFA, NFKBIE, SOWAHD, PRKCD, ADA, NFKB2, PIK3R5, CD180, TTC24, MX1, RELT, MPEG1, RUNX3, CORO1A, RPS6KA1, CCR7, APBB1IP, FNBP1, CTD-2545M3.6, HVCN1,
MS4A1, IRAG2, SAMHD1, RAPGEF1, PLEKHA2, TTC7A, CD48, RNASE6, TLR10, MAN2B1, SH3TC1, TNIP1, NFKB1, LY75, TNFRSF14, ARHGAP27, CD80, SERPINB8, OAS2, IGLL1, TSPAN33, LAP3, NOD2, PSMB10, MCOLN2,
PIK3CG, PTPRE, ARHGAP25, INPP5D, TEP1, CLEC17A, OAS1, NCF1C, GRK2, TYK2, RELB, CARMIL2, LAIR1, NRROS, TRABD, SLC15A3, TNFSF13, ELF4, CYBC1, LILRB4, ARHGAP30, SLAMF7, TNFAIP8, PLEKHO1, BCL2,
CCDC69, ADPGK, FCMR, SLC43A3, PPP1R16B, CTB-133G6.1, PARP10, STX11, RCSD1, EMILIN2, ARHGAP45, GRB2, RNASET2, CD83, MX2, TNFRSF1B, DHX58, GPR132, KLHL6, CTSH, FMNL3, LAT2, RASGRP2, HLA-DRB4, FCGR2B,
GMIP, VAV1, SH3BP1, TNFSF9, DOCK8, IL21R, KCNAB2, NCF1, EHD1, GCSAM, LILRB2, DUSP2, MGAT1, IKZF1, ALOX5, ADCY7, IGHM, CCDC88B, HLA-A, TCIRG1, PIK3CD, CD38, ANGPTL6, RP11-203M5.6, THEMIS2,
DUSP5, PPP6R1, MAPKAPK2, FCRL1, P2RX5, SIPA1, ARHGAP17, MAP3K8, FERMT3, OGFR, FCHSD2, IL3RA, GNA15, SYVN1, KLF13, EPSTI1, DERL3, FCER1G, CD4, CLECL1, RIPK3, ATF5, NUP210, HLA-B, TASL,
ATP2A3, RNF19B, PLCB2, HLA-DOB, CTSZ, DENND1C, BID, TICAM1, SOCS1, PTPN1, DOK3, PIK3R6, GPSM3, WAS, MEF2B, TRIM22, SERPINA9, GRN, CR2, FMNL1, KCNN4, ELL, KCTD5, CYBB, NLRC5,
SMAP2, HCK, FCGRT, GRAP, SYNGR2, FAM53B, MOB3A, IRF4, CD274, NCF1B, DBNL, GPX1, TRPM2, TNFRSF13C, MBD2, SEMA4A, ZC3H12A, MICAL1, HLA-DQA1, IFNAR2, RASSF5, CSF1R, CYB561A3, ICAM1, AKNA,
AIF1, BCL3, ISG20, STXBP2, ADORA2A, ARPC1B, LPXN, EML3, RASAL3, AOAH, SLAMF1, PARP14, RHBDF2, CCR5, ATP13A1, GAPT, ARPC2, IL10RB, CLASRP, SP110, MSC, RGS19, SPNS3, TMC6, IFI30
